Transcription factor: ZNF274 (zinc finger protein 274)
Species: Homo sapiens
Database: ChEA3 tissue library, muscle
Content: genes co-expressed with the factor in samples of this tissue

Co-expressed genes (300):
DEPDC5, ZNF233, RP11-468E2.4, NFX1, CLK3, MAPKAPK5, UBR4, CMSS1, VPS53, ATP6V0A2, ARSG, RRP12, UVRAG, TIAM2, GCN1, NUP88, DNHD1, SYN3, ZNF844, ZNF814, RFFL, EHMT1, TSEN2, ZNF335, TFAP4,
CFLAR, IGSF6, CAST, ANKHD1, THOC5, RPH3A, INSR, ZZEF1, SMG1P5, CLCN2, ZNF441, PCDHGB8P, HTT, PCDHGA8, GAPVD1, ZFP91-CNTF, ZFYVE26, RP11-286N22.8, ATAD2B, EVA1C, RP11-9J18.1, NOL9, NCOR1, WDR73, ZNF385C,
SMG1, SLC60A2, ACP6, F2RL3, MORN1, MAP4K1, HUWE1, VPS13D, ARHGAP10, UVSSA, INPP5B, RBM19, TPCN2, MDM4, INO80, RP11-15J10.8, NRDE2, IRAK2, CATSPER2, SPATA31G1, ACOT11, ZNF619, ZNF490, THADA, NFKBID,
KLC1, ZNF44, ZNF200, ATG7, ZNF101, MLANA, MDN1, ACSF3, KANSL1, AC073109.2, DGKG, ZNF136, SMYD4, ZNF250, PCDHGB9P, TANGO6, ZNF7, L3MBTL4, SHPRH, MSANTD1, PCDHGA6, ESR2, SLC52A1, USP54, BAZ2B,
BDP1P, KDM4C, SLC6A13, TRAF3IP2, ZNF549, MTMR14, CTD-3088G3.8, CHD2, UBR5, RP3-369A17.6, TCF7, RP11-497J7.2, MPV17L, EXOSC6, WDR31, ZXDC, ZNF440, HYCC2, PROM2, GNL3L, AC008074.1, SPAG9, ZNF587, ZNF143, ZKSCAN8P1,
ELMOD3, ADAM20, ZNF235, NAA25, PARP6, LRCH3, TAF1, AC002985.3, ZNF780B, ANKLE2, LMTK2, DIS3L2, RALGAPA1, NOM1, RRP8, PIAS2, HERC2P9, GPATCH2L, SLC25A16, ZNF791, TRPV3, LRIG2, RPS6KA5, YBX3, EPC1,
TPRXL, WDR33, ZBTB25, HMBOX1, ALG9, NT5C3AP1, TCF23, BMS1P1, RGPD5, SCAND2P, KIAA1217, OSBPL2, RTTN, AP3B2, AMBRA1, EPB41L4A, RP11-551L14.4, KIN, ZNF891, CARINH, DMD, GPR37L1, ODCP, SLC4A5, PDZD7,
SMG1P4, HP, P2RX5-TAX1BP3, RORA, ZNF782, UBR2, ZNF407, SNX29P2, NAA16, HAVCR2, C2CD3, N4BP2L2, RICTOR, AGO3, ANKLE1, RP11-568K15.1, CTD-2026D20.3, LA16C-431H6.6, ZNF283, CROCCP3, RASGRP1, CYP1A2, GARNL3, BCAS3, AC000367.1,
ASH1L, NOCT, GOLGA2P5, MEGF11, BMP2KL, NPIPB9, BRAF, UBN2, RP11-252A24.2, ANKRD44, CSTPP1, KANSL1L, GAL3ST1, DIP2A, KCNRG, DLEU1, GABPB2, SYNE1, TRAPPC12, SMG1P3, CELF1, ZNF236, ZNF546, GFOD2, SYNE2,
SPG11, KMT2C, GMEB1, ARL17B, C2orf92, SECISBP2, ANKRD27, ZNF554, CFAP70, ABCB9, ZBTB20, TAC4, SFXN2, AC156455.2, SMG1P1, ZNF674, CSPG4P12, CD160, ARIH1, HINFP, RBM15, TERF2, SLC25A33, HLA-DOB, INO80D,
ARID1B, RP11-58E21.1, HCAR1, AC003989.4, ZNF700, RP11-386I23.1, BIRC6, FANCC, SMAD2, SZT2, FBXL20, ZNF773, RPS6KL1, ETF1P2, RP1-76C18.1, DDX50P1, CAPN14, ZNF19, ATG2B, ZNF460, CBFA2T2, CATSPERG, RP11-619A10.1, CPLX4, RABGAP1L,
PIGL, XPNPEP3, KATNIP, PKD2L2, LAT2, MIGA1, MARK3, CEP350, WHAMM, DENND4A, GTF2IRD1, ARHGEF12, RNF115, KRT18P31, SCAI, RP11-147I3.1, ZC3H6, MKRN5P, RP11-453N18.1, MYO15A, PLEKHM1P1, SMG1P7, NCMAP, TRIM63, LIX1L
